# establishment of spindle localization

Organism: Homo sapiens
Source: miEAA, miRPathDB GO Biological process mature

microRNAs (4):
hsa-miR-100-5p, hsa-miR-1296-5p, hsa-miR-149-5p, hsa-miR-324-3p
